Organism: Caenorhabditis elegans
Source: Alliance of Genome Resources disease annotations
Evidence codes: IEA electronic annotation

Associated genes (1):
- rps-28 (Small ribosomal subunit protein eS28): implicated via orthology, IEA based on RPS28 (Hsa)

Disease: Diamond-Blackfan anemia 15 with mandibulofacial dysostosis
A Diamond-Blackfan anemia characterized by Diamond-Blackfan anemia and mandibulofacial dysostosis (micrognathia, downslanting palpebral fissures, submucosal cleft palate or bifid uvula, and malar hypoplasia) that has material basis in heterozygous mutation in the RPS28 gene on chromosome 19p13.2.
Identifier: DOID:0111894
Synonyms: DBA15; RPS28-RELATED CONDITION
Parent terms: is a autosomal dominant disease; is a Diamond-Blackfan anemia; is a Mandibulofacial Dysostosis
